Organism: Mus musculus
Source: miEAA, GO Annotations indirect mature

microRNAs (1):
mmu-miR-297a-5p

microRNA set: positive regulation of polysome binding (GO:1905698)
